# sarcomere organization

Organism: Xenopus laevis
Source: Gene Ontology annotations
Aspect: biological process
Evidence codes: ISS sequence or structural similarity

The myofibril assembly process that results in the organization of muscle actomyosin into sarcomeres. The sarcomere is the repeating unit of a myofibril in a muscle cell, composed of an array of overlapping thick and thin filaments between two adjacent Z discs.

Genes annotated directly (2):
- actn1.L (actinin alpha 1 L homeolog): acts upstream of or within, ISS (occurs in skeletal muscle myoblast)
- actn1.S (actinin alpha 1 S homeolog): acts upstream of or within, ISS (occurs in skeletal muscle myoblast)

Identifier: GO:0045214
Synonyms: sarcomere alignment; sarcomere organisation
Parent terms: is a actomyosin structure organization; part of myofibril assembly
